double-strand break repair via single-strand annealing
Aspergillus nidulans FGSC A4, Gene Ontology annotations

Repair of a DSB made between two repeated sequences oriented in the same direction occurs primarily by the single strand annealing pathway. The ends of the break are processed by a 5' to 3' exonuclease, exposing complementary single-strand regions of the direct repeats that can anneal, resulting in a deletion of the unique DNA between the direct repeats.

Identifier: GO:0045002
Parent terms: is a double-strand break repair
Child terms with annotated genes: double-strand break repair via single-strand annealing, removal of nonhomologous ends (1); DNA double-strand break processing involved in repair via single-strand annealing (2)
Aspect: biological process
Evidence codes: IBA biological aspect of ancestor; IEA electronic annotation

Genes annotated directly (1):
- radC: involved in, IBA; IEA

Further genes annotated to more specific terms (3):
- ANIA_08713 (ssDNA endodeoxyribonuclease RAD1)
- ANIA_05112 (uncharacterized protein)
- ANIA_02739 (DEAD/DEAH box helicase)
